Compounds and their targets, Probes & Drugs
Organism: Homo sapiens

PD217173: LSS (biochemical pActivity 5.51)
PD216884: LSS (biochemical pActivity 5.86)
PD178566: LSS (biochemical pActivity 6.12)
PD008031: LSS (biochemical pActivity 6.21); SHC (biochemical pActivity 7.1)
PD128207: LSS (biochemical pActivity 6.29)
PD007251: LSS (biochemical pActivity 6.3); SHC (biochemical pActivity 7.64)
PD218154: LSS (biochemical pActivity 7.5)
PD006682: LSS (biochemical pActivity 7.71); SHC (biochemical pActivity 6.54)
PD004381: LSS (biochemical pActivity 7.72); SHC (biochemical pActivity 7.75)
PD007879: LSS (biochemical pActivity 8.54); SHC (biochemical pActivity 6.51)
PD051077: LSS (inhibitor; biochemical pActivity 6.33)
PD048601: LSS (inhibitor; biochemical pActivity 6.86)
PD049635: LSS (inhibitor; biochemical pActivity 7.15); SQLE (biochemical pActivity 7.0)
compound 10 [PMID: 22533316]: LSS (inhibitor; biochemical pActivity 7.54)
PMID22533316C3: LSS (inhibitor; biochemical pActivity 7.75)
compound 7 [PMID: 22533316]: LSS (inhibitor; biochemical pActivity 7.9)
compound 9 [PMID: 22533316]: LSS (inhibitor; biochemical pActivity 7.95)
compound 5 [PMID: 22533316]: LSS (inhibitor; biochemical pActivity 8.0)
compound 6 [PMID: 22533316]: LSS (inhibitor; biochemical pActivity 8.11)
compound 8 [PMID: 22533316]: LSS (inhibitor; biochemical pActivity 8.3)
PD047632: LSS (inhibitor; biochemical pActivity 9.52)
PMID9003518C4: LSS (inhibitor; biochemical pActivity 9.59)
PD126947: LTA4H (activator; cellular pActivity 5.77)
PD056610: LTA4H (biochemical pActivity 4.24); TRPV1 (cellular pActivity 5.39); TRPA1 (cellular pActivity 4.98)
PD065143: LTA4H (biochemical pActivity 4.74)
PD180007: LTA4H (biochemical pActivity 4.9); PLA2G2A (biochemical pActivity 4.28); TRPM8 (cellular pActivity 5.26)
PD241346: LTA4H (biochemical pActivity 4.96)
PD187209: LTA4H (biochemical pActivity 5.01)
PD187174: LTA4H (biochemical pActivity 5.03)
PD181983: LTA4H (biochemical pActivity 5.06)
PD187176: LTA4H (biochemical pActivity 5.14)
DIPHENYLETHER: LTA4H (biochemical pActivity 5.22); TSHR (biochemical pActivity 5.1)
PD179501: LTA4H (biochemical pActivity 5.24)
PD181643: LTA4H (biochemical pActivity 5.25)
PD181747: LTA4H (biochemical pActivity 5.25)
PD187178: LTA4H (biochemical pActivity 5.27)
PD179075: LTA4H (biochemical pActivity 5.38)
Pinostilbene: LTA4H (biochemical pActivity 5.41)
PD242443: LTA4H (biochemical pActivity 5.47)
PD187211: LTA4H (biochemical pActivity 5.55)
